Gene set: periventricular stratum of m2AL
Species: Mus musculus (genes given as human orthologs)
Database: Harmonizome dataset Allen Brain Atlas Adult Mouse Brain Tissue Gene Expression Profiles
Set type: tissue
Association: gene-tissue associations by differential expression of gene across tissues
Measurement: gene expression by in situ hybridization

High expression (349):
MAP3K13 CCDC17 FAAP24 IBSP ZNF182 KRT39 RCE1 SLX4IP PLCXD3 USP35 NPHS1 SSMEM1 ERP27 FAM120C IL18RAP GPR183 ANGPTL4 MPL MSC AP1S2 PCDHB16 RTKN2 TRPV6 CXCL2 GXYLT1
DZIP3 CLDN7 PSMB9 TINF2 SNX30 INVS SLC26A3 SRPK3 VPS51 DDX28 CEP192 GTPBP8 LMLN HPF1 SLC2A2 CBFB EBAG9 ADPRM UBE2E1 CGAS MATCAP1 ASGR2 KIF16B CLEC12B CASP9
RWDD2A PNKP LARP4 BATF FAM3B C10orf53 MEIOC ITPR3 PLA2G12A NT5C1A CCDC27 TAS2R4 NBR1 TMEM121 EXD1 MMP27 TTC16 TRIM66 AIP VAMP4 TLCD2 ANGPT4 GRPEL2 CD83 TMEM39A
PLSCR5 BNC2 SFRP5 DNHD1 PIN1 SLC26A5 TRIM7 DSCAM DISP1 SPMIP5 PCCA CDC7 CUBN S100A13 SLC35E4 TTN LRRC43 ZNF655 WRN SYNE4 HFM1 MECOM PHYKPL DOP1B SEMA4D
GKAP1 SHC4 RNASE2 BBS9 DGCR2 RPS8 NUP35 NEK7 PTRHD1 CD300C TTF2 GABPB1 DNAI1 TRIM21 SIRAL2 FCRL5 CAPN7 MID1 VAMP5 LSM6 ACP7 RHAG ATP8A1 SPATA33 CHIC2
EPG5 PACC1 ZNF773 TTC21A GPR139 RIOK1 GJD3 ZFP64 PIP5KL1 MIOX AHCTF1 CCL28 RGS17 LPCAT1 VWA5B2 NBAS ZIC4 APOC4 NEUROD4 RDH12 TUBAL3 ARRB2 BPI SDAD1 MAP2K3
ZNF469 LRRC61 MIER1 CHMP6 ADGRF3 GTPBP4 AGO3 CFI POFUT1 GSTO2 BRCA2 PIGL NANOS3 MCAM NMRK2 CIDEC PJVK SARS2 GOLT1A CABCOCO1 C8G UGT2A2 CYS1 VSIG10L AIPL1
NPFF PPP2R3A NCAPG2 TRMO PCED1B UBQLN2 KCNK6 POGLUT1 SMARCA2 PAWR HJURP DMBX1 RP9 ONECUT1 PLA2G4F XRRA1 RPUSD4 MARCHF11 CDR2L TMEM177 HAS2 NFRKB UAP1L1 ALDH1A3 EIF4E
HMGCLL1 AXIN1 GKN2 PPIL4 STRAP TAF15 CD55 EBF3 DPEP3 PAX5 ZNF226 METRN MYBPH FAM47A PTPRM HSF4 YPEL5 LIF RND1 CSTF2 CAPZA3 SCG5 ATR DRD5 PRDM11
ZNF692 KREMEN2 ISL2 CREBL2 ZNF354C HTR2C DDX21 ZCWPW1 MGRN1 CFAP157 LIN28B OR10Q1 GALNTL5 NFKB1 ABHD15 MBNL1 SERPINE2 ZSCAN5B AXDND1 NGFR SUSD1 DAND5 PHLPP2 PRR9 RPS15A
NFKBIB GPR132 SHROOM2 RMP64 PDK3 OPHN1 ZBTB7A KLHL6 NR2E1 TCEANC2 GPT2 MYO1E PCDHB3 NEK3 WDR35 ODF4 SLCO1B3 PRSS35 FOXJ3 NPM3 TBC1D15 DNAJC27 MORC3 CACHD1 IL12RB1
FABP4 DOC2A NINL KCNJ2 HIGD2A PCNP ACRV1 C1RL STK24 WASHC4 ARRDC5 RINL TRAF7 ANAPC13 ASPSCR1 WBP2NL HSF2BP MYO15A RXRB PCM1 YWHAE IL7R REN CPEB2 ZNF106
PLXNA1 EPHB1 SMG7 MTF2 CARD19 RAB43 GUCY2F GEN1 IL33 NEUROG1 ALDOB ZCCHC17 SPX GRM8 PUS7L CAPN15 CETN1 SH3TC2 NSMAF ANKRD61 ASL EZH2 ZNF689 MAPK8IP3 MAPKAPK3
STBD1 EYA3 SETD1A IL23A RGS9BP APOC2 AGO1 UCHL3 KIZ NR0B1 WDPCP UTS2R NEIL2 BATF3 MED1 LTBP3 SEMA7A CCP110 VAV2 NPHP3 RAD1 RUFY1 RDX TRAF4

Low expression (281):
IL6R, VRK2, ADGRA2, SOCS6, ARHGAP25, HBP1, CINP, NPBWR1, PHF21B, SULT1C2, DAZ2, NAB1, SEH1L, FEZF1, ICE2, FBP2, TIPE1, SLC10A5, CCHCR1, PWP1, HTR3A, RBP4, CIAO3, ARF6, RPA3,
BRICD5, SARDH, ADI1, COL22A1, YAE1, DCTPP1, LCLAT1, EXO5, ZFP69, RCN3, B3GNT2, CORO1A, CYP3A5, TRPC6, FARS2, HS1BP3, ANKDD1B, MTR, IZUMO1, ARL15, UQCRQ, NRAS, DDAH2, TRIB1, CARM1,
UNC5C, DENND6A, FNDC3B, HABP2, C1QTNF2, MAGT1, VWA5B1, HSD3B7, SEC16B, BCL7C, UBTD2, IL18, OR51B6, VPS16, ANKRD22, PROC, GALNT7, AMACR, SLC6A19, ZNF148, MEI4, BAZ1A, HARS2, ZFP41, LARP1,
ACTN4, MSTN, CLCA1, CHAC2, MPG, TOP3B, TSPAN31, PPFIA2, SLC51B, RILPL2, PCIF1, KCTD21, NXNL2, SHISA2, ZDHHC18, UEVLD, TICAM1, RNF167, MS4A2, TEX26, MOGAT2, ANKAR, SCUBE3, ALOX12, TOMM6,
FBXO8, NLN, ESM1, C5AR1, PRSS23, ATP6V0A4, TRIM47, TBX22, TSACC, F9, SLC68A1, PRDM9, TRIR, SPTB, NATD1, ERI1, MORC1, NT5DC2, ZFP82, IRAK1BP1, TMEM9B, RPAP2, TMEM236, AAR2, KRCC1,
SPATA2L, COX7A1, KRT24, CFLAR, BCL9L, CD96, CEP57L1, MATN2, EFL1, PAN3, GPSM3, BRPF3, FAHD1, SEC63, MED12, RBP3, SLC3A2, NMT2, DHFR, XPA, CNTD1, KRT31, MCEE, HAUS1, CTNNA2,
SUCLG2, RHOH, PRMT6, C1orf210, C9orf85, ZNF362, TRIB3, TMEM185B, CRIPTO, RREB1, SECTM1, ARMC7, ADAM21, ADORA2B, DPYD, SEC31B, GDF9, ISX, SIM1, ARSK, APOF, STON1, IFT57, CHRNA3, UBAC1,
PI4K2B, RFC4, CPB1, DMBT1, TWF2, LCN12, MELTF, SH2D4B, UBXN2B, DPEP1, FBXO46, POLR3E, QRFP, SLC41A3, TAPBPL, IQCE, ZBTB22, CFD, DLG3, GASK1B, TGFBR2, ZNF208, C1QTNF7, DNAJC19, GPR119,
CTNND1, ARHGAP22, DPPA4, RETN, SDC4, DOCK8, FABP6, PDZRN3, CPXCR1, MYLIP, LRRD1, RFC1, ATP10B, CCRL2, KMO, LPAR4, WDR54, CCNB1, CREB1, GASK1A, LSMEM1, UCP2, CSRNP2, NEIL3, FANCG,
KNG1, KMT5C, TMEM171, TMEM202, CTSK, ADORA2A, GBP4, ANKIB1, DLGAP3, SETDB2, FANCB, AZIN1, FAM120A, RABL3, SEPTIN6, MROH6, FBXO42, BCL2L10, RNF2, F10, HIF3A, C1orf54, IFT70B, PPP1R3B, OR1B1,
MFRP, ORC5, TMEM267, TMEM196, DENND10, SLC30A8, RNF182, SPMIP8, ZBTB35, PTPN4, PSMD8, TBC1D8B, MRC2, FLVCR1, DCAF17, MMP19, ACER1, RSPO3, PDE6A, MAGEB1, CHDH, CRP, NEUROG2, UTP4, CXCL10,
SIRT5, CYP4A11, ADGRE1, DZIP1L, PNPLA1, NR2C2AP
